Disease: Cerebral artery occlusion
Species: Homo sapiens
Database: DisGeNET, all sources
UMLS: C0028790
Class: Acquired Abnormality

Score below 0.1, mostly text-mined (9):
EMD GCY P2RX7 PIK3CA PIK3CB PIK3CD PIK3CG PLAT C20orf181
